Organism: Homo sapiens
Source: ChEA3 tissue library, innate immunity
Content: genes co-expressed with the factor in samples of this tissue

Co-expressed genes (300):
BIN3 EXOSC1 C19orf53 KXD1 CSNK2B KRTCAP2 FLAD1 PSMG3 ATP5MG POP4 MRPL38 NTMT1 MRPL21 CNPY2 DGUOK C11orf98 RPS6KB2 EXOSC4 DPM2 PSMB3 SCNM1 MRPS7 MRPL47 C14orf119 ARPC4
BABAM1 TMEM208 NDUFB9 NDUFA13 URM1 PSMB1 ECE2 ATP5MC1 JAGN1 ATP5MF TXN2 MRPL52 UBA52 YIF1A CHCHD2 SSR2 TPM3P9 PSMB7 OTUB1 MRPS15 MRPS11 RPS15 UQCRC1 ATP5PF VPS29
NOP10 PRR13 COXFA4 TIMM8A SNRPC DAD1 UQCC4 RPL27 EIF1AD PSMD8 NDUFA6 MRPL2 STYXL1 MRPS12 EIF3K NDUFA11 COX6B1 PSMB4 MRPL36 RANGRF POLR2E EIF3G POLR2I NAA10 SNRPD2
AUP1 MRPL20 ATP6V0B RPL18A ADRM1 PSMC5 COX7A2 CIAO2B ERI3 SH3BGRL3 PSMB6 OR7E38P TIMM17B TIMM13 SF3B5 SDHAF2 FASTK EMG1 MRPS18A RFXANK MRPL53 MRPL11 CHCHD5 PSMA1 POLR2J
UBE2I PMPCA MRPL24 LAT POLR1H GTF2H4 NEDD8 NDUFS3 TMEM222 NDUFS8 ATP5PO SMIM26 FKBP2 MRPL45 NELFE GNB1L UXT SEC13 CCDC167 PQBP1 SURF2 UBE2L3 NDUFB11 EIF2B4 SSNA1
COPE POLR2G MRPL51 RPP30 MRPL4 CMC1 NDUFA8 FRG1 OST4 NDUFAB1 COA6 B9D2 SERF2 RPL29 NOC4L MRPL54 COQ4 MICOS13 PSMD4 GET3 KTI12 LSM3 NDUFA3 ELOC GFUS
FAU OGG1 RPL18 PUSL1 ALG3 AC006011.4 MRPL15 STOML2 TIMM23 CD2BP2 RNF25 ACOT8 ZNF593 RPS10 RPL36 LAMTOR5 NUTF2 GFER COX14 MEA1 ITPA ROMO1 UQCRH ATP5MC2 PFDN1
RNASEK ERCC1 THOC5 PTRH2 PIH1D1 ACY1 EIF3I EMC6 SSR4 SLC25A6 NDUFC2 ATG101 SSU72 TMEM11 HSPBP1 ZNF668 SLX9 DDX56 CDK5RAP1 MRPL28 RPF1 NAA38 PHPT1 MCTS1 COA4
RPP21 MTLN THOC6 DDT SCAND1 PPAN UFD1 SNRNP35 EDF1 GRPEL1 ZNRD2 DHRS7B MRPL14 SELENOH NSDHL NUBP1 ORMDL2 COX5B IAH1 PPCDC NDUFB7 MRPL43 LYPLA2 EEF1D RAD23A
COMMD5 EIF6 IDH3G NDUFS5 RPL8 POP7 UBE2J2 NDUFA7 LSM7 MRPS21 PSMB2 MRPL33 NDUFB2 SMIM12 RPL12 NOSIP NSUN5 ATP5F1D AURKAIP1 INTS11 PDRG1 PSMC1 SPSB2 EXOSC8 CHCHD1
SS18L2 POLR2J4 ELOB SLC25A19 NDUFA2 S1PR2 MRPL27 BRMS1 HAX1 PTRH1 GPAA1 PPP4C B3GAT3 TMA7 MRPS18C MRPL39 CTU2 COX6A1 EIF3D CHMP4A UTP11 MED27 OPA3 GMFG POLR1D
RPL38 NDUFA12 RPL26L1 SF3B6 TIMM10 CISD3 ERVK3-1 MRPS2 ERGIC3 HAUS7 RPL23A UQCRFS1 ABT1 LLPH PSMA7 COA8 APRT PCGF1 RPL24 TMEM258 EIF4E2 TMEM69 ELOF1 SLC39A3 TMEM179B

Transcription factor: ZNF576 (zinc finger protein 576)
